# ZNF843 (zinc finger protein 843)

Organism: Homo sapiens
Source: ChEA3, GTEx co-expression library
Content: the 300 genes whose expression follows the factor's most closely across GTEx samples

Co-expressed genes (300):
LRP12, C15orf61, CCDC127, PEX12, UBFD1, TRIM32, PTCD2, COA7, DNAJC24, COPS8, PDE4DIP, CCDC43, FAM50B, NKAPD1, HOXC8, ASNSD1, FAN1, HOXC10, BIVM, ZFYVE9, BTBD1, DPF3, NAA30, ZYG11B, DET1,
RBM18, ZNF629, XTBD1, PCDHGA1, TATDN1, CUL5, PFKM, POPDC3, MBTPS2, LINC01719, RPP14, CRPPA, PYGO1, C5orf22, ZKSCAN8P1, UBE2D4, BRF2, LRRC47, PDK2, ZNF41, MAPDA, KLHL27, EEF1A2, MNAT1, NOMO2,
PCDHGA11, DIS3L, MRPS17, PCDHGA7, ZNF197, ZNF772, STAM, GIN1, GRSF1, EXOC4, MAP10, PHAX, ZSCAN21, DPH5, ZNF425, ETFBKMT, COPS7A, PRKN, PITPNA-AS1, PLPP7, ALKBH8, UBE3A, MAPK12, PSMB5, SPTB,
SLC25A46, ZNF132, ZNF579, PROB1, SIX4, TIGD5, PCDHGA4, ANKRD28, COPS4, NARS2, KCNJ11, BOD1, NOMO1, KPNA3, USO1, LINC01956, CLCC1, PCDHGB4, ZNF181, HOXC9, USP13, DCTN4, CMYA5, PCDHGB2, RRS1,
DUSP26, UBR3, PDCD2L, SUCLG2-DT, ICE1, ZNF501, METTL15, VWA8, RP9, RWDD2B, LRRC2, RPUSD4, LYRM2, KAT14, POLR1G, NHLRC1, OBSCN, ANKRD26, SCHIP1, FTO, CAND2, SUCLA2, PGM1, SCN1B, METTL2B,
NT5C1A, TAF12-DT, MSANTD4, DMAC1, TXLNB, ARL14EP, GUF1, FXR2, DPY19L2P3, WBP4, MYPN, KIAA1143, NIPSNAP2, TRMT61B, IMMP1L, CACNA2D1, TMEM201, HBS1L, GNRHR2, HMGN3-AS1, FKBP3, UQCC6, DDX1, URB1-DT, TBCE,
RIOK2, TMEM65, RAB12, TRIM54, SMIM20, ANO5, CAP2, TSEN2, TRIAP1, SRR, BCDIN3D-AS1, ZNF106, BTF3L4, RPAP2, FBXL17, MAP2K5, EMC1, SCRN3, ELP3, VTA1, MRPL58, ANKRD39, KBTBD12, DCAF6, TMEM9B-AS1,
C22orf39, RPP25L, NFE2L1, ABCF2, FAM78B, NTAQ1, ZNF774, DCUN1D2, ALPK2, PCDHGA8, MRPL40, MRS2, POMGNT2, UBL4A, EIF2B3, KEAP1, ASB8, MRPS30, MRPS28, LYRM7, TRDN, PKIA, MRPL1, OGFOD1, TUBA8,
ZNF32, RNF20, RAD1, LMOD3, RTN2, UBE2QL1, MYO18B, FEM1A, MACROD1, LARS1, JPH1, UTP11, ZFP37, OPTN, SIRT4, MRPS33, MRPS24, CNOT4, USP22, EEF1AKMT1, DTWD2, EYA4, C10orf71, ASB16, GFM1,
RPL3L, LYSMD1, ASB10, LBX1, VN1R1, PRKAA2, CNOT7, ENO3, COQ8A, SMYD1, MRPL15, CAV3, MYOM1, ZNF287, ACTN2, ENDOG, CLCN4, MTERF3, NRAP, RYR1, E2F6, MTRES1, SIX1, NDUFAF6, UNC45B,
NUBPL, PPP3CB, TMEM38A, ZRANB1, PET117, BCL2L13, TTN, CKM, ZNF696, PHKA1, ZNF70, EGLN1, SNAPC5, MTLN, P2RX6, GFM2, PDHX, FNDC5, SRRD, TRIM72, MRPS18B, SMIM26, LTAP1, MYOM3, NOMO3,
SLC29A2, RILPL1, ZNF566, USP24, FHL3, ALPK3, SENP8, EMC6, AIMP2, TUBGCP4, CHCHD3, UFSP1, STYXL2, PHKG1, SLC25A12, ASB11, ZNF510, KLHL38, FSD2, TIMM21, CACNG1, ENAM, NXPE3, ZBED8L, RRP15
